PMC3470785-NIHMS377161-supplement-12.pdf-206-SHOX2 SHOX2
Homo sapiens, Enrichr library Rummagene transcription factors

Study: PMC3470785
Set type: gene sets mined from supplementary tables of open-access papers
Resource: https://rummagene.com/

Genes (31):
ANXA10, CACNB1, CREM, CXCL11, DCTD, DNASE1, DYRK3, ERCC4, GABPA, GCFC2, HIPK3, INHA, ITGAX, KCNJ13, LAMA5, MBP, NFATC1, NR5A2, PDLIM3, PLA2G4A, PMP22, PNN, PTPRJ, RGS20, SEC14L5,
SF1, TBC1D22A, TEF, TLR1, TRA2B, TRIM15
